Organism: Dictyostelium discoideum
Source: Gene Ontology annotations
Aspect: molecular function
Evidence codes: IEA electronic annotation; IPI physical interaction

Genes annotated directly (3):
- cnbA: enables, IPI with canA PMID:11352578
- DDB_G0268044 (hypothetical protein): enables, IEA
- dpiA: enables, IPI with pppB PMID:17336445

Further genes annotated to more specific terms (3):
med26, DDB_G0270118, ppme1

GO term: protein phosphatase binding
Binding to a protein phosphatase.
Identifier: GO:0019903
Parent terms: is a phosphatase binding
Child terms with annotated genes: protein phosphatase 1 binding (2); protein phosphatase 2A binding (1)
